Organism: Xenopus laevis
Source: Alliance of Genome Resources disease annotations
Evidence codes: IEA electronic annotation

Associated genes (2):
- foxn1.S (forkhead box N1 S homeolog): implicated via orthology, IEA based on FOXN1 (Hsa)
- foxn1.L (forkhead box N1 L homeolog): implicated via orthology, IEA based on FOXN1 (Hsa)

Disease: T-cell immunodeficiency, congenital alopecia, and nail dystrophy
A severe combined immunodeficiency characterized by congenital alopecia, severe T-cell immunodeficiency, and ridging, pitting or curving of all nails that has material basis in homozygous mutation in the FOXN1 gene on chromosome 17q11-q12.
Identifier: DOID:0060769
Synonyms: alymphoid cystic thymic dysgenesis; congenital alopecia and nail dystrophy associated with severe functional T-cell immunodeficiency; Pignata Guarino syndrome; severe T-cell immunodeficiency-congenital alopecia-nail dystrophy syndrome; winged helix deficiency
Parent terms: is a autosomal recessive disease; is a physical disorder; is a nail disease; is a severe combined immunodeficiency; is a alopecia
